Compounds and their targets, DrugCentral
Organism: Bacillus licheniformis

cefoxitin: Beta-lactamase (penP; enzyme)
ceftizoxime: Beta-lactamase (penP; enzyme)
tazobactam: Beta-lactamase (penP; pIC50 6.29; enzyme)
